GSK571989A
Homo sapiens, DSigDB

Evidence: kinase inhibitor profiling, GSK panel

Targets (5):
- PLK1 (polo like kinase 1): 2.1% of control activity at 0.1uM; -0.6% of control activity at 1uM
- MUSK (muscle associated receptor tyrosine kinase): 11.72% of control activity at 1uM
- TTK (TTK protein kinase): 6.42% of control activity at 0.1uM
- STK10 (serine/threonine kinase 10): 13.1% of control activity at 1uM
- NEK9 (NIMA related kinase 9): 10.29% of control activity at 1uM
